mucopolysaccharidosis type VII
Mus musculus, Alliance of Genome Resources disease annotations

A mucopolysaccharidosis characterized by a deficiency of the lysosomal enzyme beta-glucuronidase resulting in the inability to degrade glucuronic acid-containing glycosaminoglycans.

Identifier: DOID:12803
Synonyms: beta-glucuronidase deficiency; deficiency of beta-glucuronidase; GUSB Deficiency; GUSB-RELATED DISORDER; MPS7; MPS VII
Parent terms: is a mucopolysaccharidosis
Evidence codes: IEA electronic annotation; TAS traceable author statement

Associated genes (1):
- Gusb (glucuronidase, beta): implicated, TAS (Gusb<tm1Sly>) PMID:12403825; TAS (Gusb<mps-2J>) PMID:9774663; TAS (Gusb<mps-2J>) PMID:11228259; 6 more | implicated via orthology, IEA based on GUSB (Hsa), βGlu (Dme)
